Panel: Mendeliome (part 8 of 24)
Species: Homo sapiens
Database: PanelApp Australia gene panels (green: diagnostic grade; amber: borderline; red: low evidence)
Description: This panel was developed and is maintained by VCGS, and contains genes currently associated with Mendelian gene disorders. This excludes genes listed in the Incidentalome. It is a consensus panel used by RMH.

Genes on the panel, continued:
- HMOX1: green, (biallelic; Heme oxygenase-1 deficiency, MIM# 614034; Asplenia) PMID:21088618 PMID:9884342
- A4GALT: green, (biallelic; A4GALT-congenital disorder of glycosylation MONDO:0100587) PMID:12823750 PMID:15142124
- MSTN: red, (biallelic; Muscle hypertrophy, MIM# 614160) PMID:15215484
- CASP2: green, (biallelic; Intellectual developmental disorder, autosomal recessive 80, with variant lissencephaly, MIM# 620653) PMID:37880421
- ABI2: amber, (monoallelic; Neurodevelopmental disorder, MONDO:0700092, ABI2-related) PMID:40475134
- SUMO4: red, (monoallelic; {Diabetes mellitus, insulin-dependent, 5} 600320) PMID:15123604
- DRC9: red, (unknown)
- GGCX: green, (both monoallelic and biallelic; Vitamin K-dependent clotting factors, combined deficiency of, 1, MIM# 277450; pulmonary arterial hypertension MONDO:0015924) PMID:32785662 PMID:30531603
- GATAD2B: green, (monoallelic; Mental retardation, autosomal dominant 18, OMIM # 615074) PMID:31949314
- COL9A2: green, (both monoallelic and biallelic; Stickler syndrome, type V MIM#614284' Epiphyseal dysplasia, multiple, 2 MIM#600204) PMID:21671392 PMID:31090205
- NECTIN4: green, (biallelic; Ectodermal dysplasia-syndactyly syndrome 1 (MIM#613573)) PMID:24577405 PMID:20691405
- MED14 (mediator complex subunit 14): red, (x-linked; Neurodevelopmental disorder (MONDO:0700092), MED14-related)
- PPFIBP1: green, (biallelic; Neurodevelopmental disorder with seizures, microcephaly, and brain abnormalities, MIM# 620024) PMID:35830857
- TUBB2B: green, (monoallelic; Cortical dysplasia, complex, with other brain malformations 7, MIM# 610031) PMID:19465910 PMID:22333901
- PCGF2: green, (monoallelic; Turnpenny-Fry syndrome, MIM# 618371) PMID:30343942
- PPA2: green, (biallelic; Sudden cardiac failure, alcohol-induced, 617223; Sudden cardiac failure, infantile, 617222) PMID:27523598 PMID:34400813
- SLC26A4: green, (biallelic; Deafness, autosomal recessive 4, with enlarged vestibular aqueduct 600791; Pendred syndrome 274600) PMID:24599119
- CAT: green, (both monoallelic and biallelic (but biallelic mutations cause a more severe disease form); Acatalasemia MIM#614097; hypocatalasemia) PMID:24025477
- ZNF597: red, (other; Recurrent pregnancy loss susceptibility, MONDO:0000144) PMID:19968752 PMID:28157578
- EXOSC2: amber, (biallelic; Short stature, hearing loss, retinitis pigmentosa, and distinctive facies, MIM# 617763) PMID:26843489 PMID:31628467
- FERRY3: green, (biallelic; Intellectual developmental disorder, autosomal recessive 66 MIM#618221) PMID:34967075 PMID:31334606
- KLHL3: green, (both monoallelic and biallelic; Pseudohypoaldosteronism, type IID, MIM# 614495) PMID:22266938 PMID:22406640
- CFAP45: green, (biallelic; Heterotaxy, visceral, 11, autosomal, with male infertility, MIM#619608) PMID:33139725
- PIGT: green, (biallelic; Multiple congenital anomalies-hypotonia-seizures syndrome 3, MIM# 615398, MONDO:0014165) PMID:30976099 PMID:25943031
- RAB7A: green, (monoallelic; Charcot-Marie-Tooth disease, type 2B, MIM# 600882; MONDO:0010949) PMID:12545426 PMID:17060578
- CNOT9: green, (monoallelic; neurodevelopmental disorder, MONDO:0700092)
- PDE6H: green, (biallelic; Achromatopsia 6 - MIM#610024) PMID:22901948
- LEFTY2: red, (monoallelic; Heterotaxy) PMID:10518210 PMID:10053005
- CEP63: amber, (biallelic; Seckel syndrome 6, MIM#614728) PMID:21983783 PMID:26158450
- CTHRC1: red, (unknown; Barrett esophagus/esophageal adenocarcinoma MIM#614266) PMID:21791690
- CHRM2: red, (monoallelic; Familial Dilated Cardiomyopathy MONDO#0016333, CHRM2-related) PMID:23743182 PMID:18451336
- ADGRL1 (adhesion G protein-coupled receptor L1): green, (monoallelic; Developmental delay, behavioral abnormalities, and neuropsychiatric disorders, MIM# 620065)
- BMPER: green, (biallelic; Diaphanospondylodysostosis, MIM#608022) PMID:20869035 PMID:30006055
- KCNJ15: red, (monoallelic; Parkinson disease, MONDO:0005180, KCNJ15-related) PMID:40566643
- DNAJC30: green, (biallelic; Leber Hereditary Optic Neuropathy, MIM#619382) PMID:33465056
- BBS5: green, (biallelic; Bardet-Biedl syndrome 5, MIM#615983; MONDO:0014434) PMID:19252258 PMID:15137946
- MIF: red, (monoallelic; {Rheumatoid arthritis, systemic juvenile, susceptibility to}, MIM# 604302)
- PI4K2A: green, (biallelic; Neurodevelopmental disorder with hyperkinetic movements, seizures and structural brain abnormalities, MIM#	620732; Cutis laxa, intellectual disability, movement) PMID:32418222 PMID:30564627
- ACBD6: green, (biallelic; Neurodevelopmental disorder with progressive movement abnormalities, MIM# 620785) PMID:36457943 PMID:21937992
- PUM1: green, (monoallelic; Spinocerebellar ataxia 47, MIM# 617931; Neurodevelopmental disorder with motor abnormalities, seizures, and facial dysmorphism, MIM# 620719) PMID:29474920 PMID:25768905
- DTYMK: green, (biallelic; Neurodegeneration, childhood-onset, with progressive microcephaly (MIM# 619847)) PMID:31271740 PMID:34918187
- TAS2R38: red, (monoallelic; [Phenylthiocarbamide tasting] 171200)
- WBP2: amber, (biallelic; Deafness, autosomal recessive 107, MIM#	617639) PMID:26881968
- DVL1 (dishevelled segment polarity protein 1): green, (monoallelic; Robinow syndrome, autosomal dominant 2 (MIM#616331)) PMID:25817014 PMID:25817016
- BRWD1: red, (biallelic; Ciliary dyskinesia, primary, 51, MIM# 620438) PMID:33389130
- JAK1: green, (both monoallelic and biallelic; Autoinflammation, immunde dysregulation, and eosinophilia, MIM# 618999; Eosinophilia) PMID:28111307 PMID:28008925
- CYP27A1: green, (biallelic; Cerebrotendinous xanthomatosis MIM#213700; Disorders of bile acid biosynthesis) PMID:2019602
- SKIC2: green, (biallelic; Trichohepatoenteric syndrome 2	614602; Intellectual disability) PMID:22444670 PMID:29334452
- SUGCT: amber, (biallelic; Glutaric aciduria III MIM#231690; Organic acidurias) PMID:28766179 PMID:18926513
- NTNG2: green, (biallelic; Intellectual disability; autism) PMID:31668703
- ZNF483: amber, (monoallelic; primary ovarian failure MONDO:0005387) PMID:38951643
- XPA (XPA, DNA damage recognition and repair factor): green, (biallelic; Xeroderma pigmentosum, group A , MIM#278700; MONDO:0010210) PMID:2234061 PMID:1372102
- NAA80: red, (biallelic; Auroneurodental syndrome, MIM# 620830) PMID:34805998
- NUP85: green, (biallelic; Nephrotic syndrome, type 17, MIM#618176) PMID:30179222
- CENPE: red, (biallelic; Microcephaly 13, primary, autosomal recessive (MIM#616051)) PMID:24748105 PMID:30086807
- TBCD: green, (biallelic; Encephalopathy, progressive, early-onset, with brain atrophy and thin corpus callosum, MIM#617193) PMID:27666370 PMID:27666374
- STX2 (syntaxin 2): red, (unknown)
- KCNQ4: green, (monoallelic; Deafness, autosomal dominant 2A, MIM# 600101) PMID:10369879
- RAB3GAP2: green, (biallelic; Warburg micro syndrome 2, MIM# 614225) PMID:23420520 PMID:20967465
- RAB28: green, (biallelic; Cone-rod dystrophy 18 (MIM#615374)) PMID:25356532 PMID:33396523
- SIX5: red, (monoallelic; Branchiootorenal syndrome 2, MIM# 610896) PMID:17357085 PMID:33624842
- UTP4: red, (biallelic; North American Indian childhood cirrhosis) PMID:12417987 PMID:27535533
- ELMO2: green, (biallelic; Vascular malformation, primary intraosseous, MIM#606893) PMID:27476657
- POGZ: green, (monoallelic; White-Sutton syndrome, MIM# 616364) PMID:26942287 PMID:26739615
- ADAMTS10: green, (biallelic; Weill-Marchesani syndrome 1, recessive, MIM#277600) PMID:15368195 PMID:18567016
- NANOS1: amber, (monoallelic; spermatogenic failure MONDO:0004983) PMID:23315541
- ATAD3A: green, (both monoallelic and biallelic; Harel-Yoon syndrome, MIM# 617183; Pontocerebellar hypoplasia, hypotonia, and respiratory insufficiency syndrome, neonatal lethal (PHRINL SYNDROME) 618810) PMID:27640307 PMID:32004445
- NOTCH1: green, (monoallelic; Adams-Oliver syndrome 5 (MIM#616028); Genetic cerebral small vessel disease (MONDO:0018787), NOTCH1-related) PMID:25963545 PMID:25132448
- PRKD1: green, (both monoallelic and biallelic; Congenital heart defects and ectodermal dysplasia, 617364; Congenital heart disease, autosomal recessive) PMID:27479907 PMID:32817298
- ACKR3: amber, (biallelic; Oculomotor-abducens synkinesis, MIM# 619215)
- ZBTB20: green, (monoallelic; Primrose syndrome, MIM# 259050) PMID:25017102 PMID:27061120
- ALG6: green, (biallelic; Congenital disorder of glycosylation, type Ic (MIM#603147)) PMID:10914684 PMID:27498540
- F2: green, (both monoallelic and biallelic; {Pregnancy loss, recurrent, susceptibility to, 2} 614390 AD; {Stroke, ischemic, susceptibility to} 601367 Mu) PMID:30297698 PMID:7740448
- WNT10B (Wnt family member 10B): green, (both monoallelic and biallelic; Split-hand/foot malformation 6, OMIM #601906; Tooth agenesis, selective, 8, OMIM #617073) PMID:20635353 PMID:24211389
- SPECC1L: green, (monoallelic; Hypertelorism, Teebi type, MIM# 145420; Opitz GBBB syndrome, type II, MIM#145410) PMID:25412741 PMID:26111080
- HMGB1: green, (monoallelic; brachyphalangy, polydactyly, and tibial aplasia/hypoplasia MIM#163905; Neurodevelopmental disorder MONDO:0700092, HMGB1-related) PMID:34159400 PMID:34164801
- NR5A1: green, (both monoallelic and biallelic; Adrenocortical insufficiency, (MIM#612964); 46, XX sex reversal 4, (MIM# 617480)) PMID:31513305 PMID:38650427
- C1S: green, (both monoallelic and biallelic; Ehlers-Danlos syndrome, periodontal type, 2 MIM#617174; C1s deficiency MIM#613783) PMID:28306229 PMID:30071989
- SALL3: red, (unknown)
- FLVCR2: green, (biallelic; Proliferative vasculopathy and hydranencephaly-hydrocephaly syndrome, MIM# 225790) PMID:30712878 PMID:20206334
- RAD51C: green, (biallelic; Fanconi anaemia, complementation group O (MIM#613390)) PMID:29278735 PMID:20400963
- CALM1: green, (monoallelic; Long QT syndrome 14 MIM#616247; Ventricular tachycardia, catecholaminergic polymorphic, 4 MIM#614916) PMID:31170290
- TLCD3B: green, (biallelic; Cone-rod dystrophy 22, MIM# 619531; Maculopathy) PMID:33077892
- FUT2: red, (unknown; [Bombay phenotype, digenic] 616754; {Norwalk virus infection, resistance to})
- SF3B2: green, (monoallelic; Craniofacial microsomia, MIM#164210) PMID:34344887
- MMGT1: amber, (monoallelic; Neurodevelopmental disorder MONDO:0700092, MMGT1-related) PMID:33057194
- AGK: green, (biallelic; Sengers syndrome, MIM#212350; Cataract 38 MIM#614691) PMID:22415731 PMID:25208612
- PIK3C3: red, (monoallelic; Cornelia de Lange syndrome - MONDO:0016033)
- KRT6C: green, (monoallelic; Palmoplantar keratoderma, nonepidermolytic, focal or diffuse (MIM#615735)) PMID:31823354
- COG1: green, (biallelic; Congenital disorder of glycosylation, type IIg, MIM# 611209) PMID:16537452 PMID:19008299
- ANGPTL8: red, (monoallelic; Low serum triglycerides; Coronary artery disease)
- NCOA4: red, (unknown)
- DAW1: green, (biallelic; Primary ciliary dyskinesia, with or without heterotaxy, MIM#620570) PMID:36074124
- KCNQ2: green, (monoallelic; Developmental and epileptic encephalopathy 7 MIM#613720; Seizures, benign neonatal, 1, MIM#121200) PMID:22169383 PMID:20962009
- KCNA2 (potassium voltage-gated channel subfamily A member 2): green, (monoallelic; Early infantile encephalopathy 32, MIM#616366) PMID:29050392
- GNPAT: green, (biallelic; Rhizomelic chondrodysplasia punctata, type 2, MIM# 222765; MONDO:0009112) PMID:9536089 PMID:11152660
- DNAAF6: green, (x-linked; Ciliary dyskinesia, primary, 36, X-linked (MIM#300991)) PMID:28041644 PMID:24421334
- NCF4: green, (biallelic; Granulomatous disease, chronic, autosomal recessive, cytochrome b-positive, type III MIM#613960) PMID:19692703 PMID:16880254
- SLC39A4: green, (biallelic; Acrodermatitis enteropathica, MIM# 201100) PMID:19370757
- AP4B1: green, (biallelic; Spastic paraplegia 47, autosomal recessive, MIM# 614066) PMID:21620353 PMID:22290197
- EZH2: green, (monoallelic; Weaver syndrome MIM#277590) PMID:29244146 PMID:23865096
- NKX2-3: red, (monoallelic; Intestinal varicosities) PMID:31498527
- SLC13A3: green, (biallelic; Leukoencephalopathy, acute reversible, with increased urinary alpha-ketoglutarate (MIM# 618384)) PMID:30635937 PMID:35527102
- EPOR: green, (monoallelic; primary familial polycythemia due to EPO receptor mutation MONDO:0007572) PMID:8506290 PMID:11559951
- ADAMTSL4 (ADAMTS like 4): green, (biallelic; Ectopia lentis, isolated, autosomal recessive, MIM# 225100) PMID:19200529 PMID:20564469
- TOP3A: green, (biallelic; Microcephaly, growth restriction, and increased sister chromatid exchange 2, MIM# 618097; Progressive external ophthalmoplegia with mitochondrial DNA deletions,) PMID:30057030 PMID:33631320
- MME: green, (both monoallelic and biallelic (but biallelic mutations cause a more severe disease form); Charcot-Marie-Tooth disease, axonal, type 2T, MIM# 617017; MONDO:0014866) PMID:26991897 PMID:27588448
- PMEL: red, (biallelic; Oculocutaneous albinism, PMEL-related MONDO:0018910) PMID:36166100 PMID:36207673
- LIPC: green, (both monoallelic and biallelic (but biallelic mutations cause a more severe disease form); Hepatic lipase deficiency MIM#614025; Hyperlipidemia due to hepatic triglyceride lipase deficiency, MONDO:0013533) PMID:1671786 PMID:12777476
- ZPR1: amber, (biallelic; Growth restriction, hypoplastic kidneys, alpecia, and distinctive facies	619321) PMID:29851065
- SLC10A1: green, (biallelic; Familial hypercholanemia-2, MIM#619256) PMID:24867799 PMID:27882152
- GNAL: green, (monoallelic; Dystonia 25, MIM# 615073; MONDO:0014033) PMID:23222958 PMID:33175450
- COMT (catechol-O-methyltransferase): red, (unknown)
- PDGFRA: green, (monoallelic; Gastrointestinal stromal tumor/GIST-plus syndrome, somatic or familial - MIM#175510; coloboma MONDO#0001476, PDGFRA-related) PMID:14699510 PMID:17087943
- ICOSLG (inducible T cell costimulator ligand): amber, (biallelic; Immunodeficiency 119, MIM# 620825; Combined immunodeficiency) PMID:31532372 PMID:30498080
- PLCZ1: green, (biallelic; Spermatogenic failure 17, MIM# 617214) PMID:26721930 PMID:31463947
- ADRB1: red, (monoallelic; [Resting heart rate] MIM#607276; [Short sleep, familial natural, 2] MIM#618591) PMID:34716504
- AGPAT2: green, (biallelic; Lipodystrophy, congenital generalized, type 1 MIM#608594) PMID:32876150 PMID:11967537
- ADIPOR1 (adiponectin receptor 1): amber, (both monoallelic and biallelic; Retinitis pigmentosa, MONDO:0019200, ADIPOR1-related; Hypertrophic cardiomyopathy, MONDO:0005045, ADIPOR1-related) PMID:27655171 PMID:26662040
- ALKBH8 (alkB homolog 8, tRNA methyltransferase): green, (biallelic; Intellectual developmental disorder, autosomal recessive 71, MIM#618504) PMID:31079898
- AFG3L2: green, (both monoallelic and biallelic; Spastic ataxia 5, autosomal recessive (MIM#614487); Spinocerebellar ataxia 28 (MIM#610246)) PMID:20725928 PMID:29181157
- MPV17: green, (biallelic; Charcot-Marie-Tooth disease, axonal, type 2EE, MIM# 618400) PMID:22508010 PMID:26437932
- OPN1MW: green, (x-linked; Blue cone monochromacy - MIM#303700; Colourblindness, deutan - MIM#303800) PMID:25168334 PMID:32860923
- HPSE2: green, (biallelic; Urofacial syndrome 1 MIM#236730) PMID:25145936 PMID:23313374
- KCNB1: green, (monoallelic; Epileptic encephalopathy, early infantile, 26, MIM# 616056) PMID:31600826 PMID:31513310
- POLR1B: green, (monoallelic; Treacher-Collins syndrome type 4) PMID:31649276
- TTLL10: red, (unknown)
- ERGIC3: amber, (biallelic; Neurodevelopmental disorder MONDO:0700092) PMID:31585110
- MTRFR: green, (biallelic; Spastic paraplegia 55, autosomal recessive, MIM#615035; Combined oxidative phosphorylation deficiency 7, MIM# 613559) PMID:23188110 PMID:24080142
- MIEF2: red, (biallelic; Combined oxidative phosphorylation deficiency 49, MIM# 619024; Progressive muscle weakness) PMID:29361167
- KCNE2: red, (monoallelic; Long QT syndrome) PMID:31983240 PMID:28794082
- CCNQ: green, (x-linked; syndactyly-telecanthus-anogenital and renal malformations syndrome MONDO:0010408) PMID:18297069 PMID:8818947
- ANKRD24: red, (biallelic; sensorineural hearing loss disorder MONDO:0020678, ANKRD24-related)
- MAPK8IP1: red, (monoallelic; Susceptibility to diabetes mellitus, noninsulin-dependent MIM#125853) PMID:10700186
- S100A3 (S100 calcium binding protein A3): red, (biallelic; Pulmonary fibrosis, MONDO:0002771, S100A3-related) PMID:40497957 PMID:38099297
- ACTA1: green, (both monoallelic and biallelic; Congenital myopathy 2C, severe infantile, autosomal dominant, MIM# 620278; Myopathy, actin, congenital, with cores, MIM#161800) PMID:19562689 PMID:15236405
- CD207 (CD207 molecule): red, (monoallelic; Birbeck granule deficiency, MIM# 613393) PMID:15816828
- NEUROD1: green, (both monoallelic and biallelic; Monogenic diabetes, MONDO:0015967; Retinitis pigmentosa) PMID:25477324 PMID:25684977
- ROBO4: amber, (monoallelic; Aortic valve disease 8, MIM#618496; bicuspid aortic valve) PMID:30455415 PMID:32748548
- RPS27 (ribosomal protein S27): red, (monoallelic; Diamond-Blackfan anemia 17, MIM# 617409) PMID:25424902
- OSBPL2: green, (monoallelic; Deafness, autosomal dominant 67 - MIM#616340) PMID:25077649 PMID:25759012
- SSBP1: green, (both monoallelic and biallelic; Optic atrophy with or without extraocular phenotypes; Optic atrophy-13 with retinal and foveal abnormalities, MIM#165510) PMID:31298765 PMID:31479473
- EHBP1L1: green, (biallelic; non-immune hydrops fetalis MONDO:0009369, EHBP1L1-related) PMID:34645488 PMID:26833786
- SELENBP1: green, (biallelic; extraoral halitosis due to methanethiol oxidase deficiency MONDO:0029144) PMID:29255262
- NBN: green, (biallelic; Nijmegen breakage syndrome, MIM# 251260; MONDO:0009623) PMID:33488600 PMID:33082212
- GDF6: green, (monoallelic; Multiple synostoses syndrome 4 MIM#617898; Klippel-Feil syndrome 1, autosomal dominant MIM#118100) PMID:18425797 PMID:32737436
- CRYBB1: green, (both monoallelic and biallelic; Cataract 17, multiple types, MIM# 611544) PMID:12360425 PMID:16110300
- GRIA3: green, (x-linked; Intellectual developmental disorder, X-linked, syndromic, Wu type (MIM#300699)) PMID:32977175 PMID:17989220
- PDSS1: green, (biallelic; Coenzyme Q10 deficiency, primary, 2 MIM#614651) PMID:17332895 PMID:22494076
- UBE3B: green, (biallelic; Kaufman oculocerebrofacial syndrome, MIM# 244450; MONDO:0009485) PMID:23200864 PMID:23200864
- SLC6A9: green, (both monoallelic and biallelic; Glycine encephalopathy with normal serum glycine, MIM# 617301; Scoliosis, isolated, susceptibility to, 6, MIM# 621428) PMID:27481395 PMID:27773429
- EDNRA: green, (monoallelic; Mandibulofacial dysostosis with alopecia, MIM# 616367) PMID:25772936 PMID:27671791
- VAMP1: green, (both monoallelic and biallelic; Myasthenic syndrome, congenital, 25, MIM# 618323; Spastic ataxia 1, autosomal dominant, MIM# 108600) PMID:28168212 PMID:28253535
- HMCN1: red, (monoallelic; {Macular degeneration, age-related, 1} MIM#603075; age related macular degeneration 1 MONDO:0011285) PMID:25986072 PMID:16020313
- ALK: green, (monoallelic; {Neuroblastoma, susceptibility to, 3} 613014; Spastic-dystonic diplegia) PMID:32989326 PMID:18724359
- GLUL: green, (both monoallelic and biallelic; Developmental and epileptic encephalopathy 116, MIM# 620806; Glutamine deficiency, congenital MIM#610015) PMID:16267323 PMID:21353613
- SLC17A8: green, (monoallelic; Deafness, autosomal dominant 25, MIM# 605583) PMID:18674745 PMID:26797701
- PNPLA6: green, (biallelic; Retinal dystrophy-ataxia-pituitary hormone abnormality-hypogonadism syndrome MONDO:0100155; Spastic paraplegia 39, autosomal recessive MIM#612020) PMID:25480986 PMID:24355708
- SHOC2: green, (monoallelic; Noonan syndrome-like with loose anagen hair 1, MIM# 607721) PMID:19684605 PMID:23918763
- GPT2: green, (biallelic; Neurodevelopmental disorder with microcephaly and spastic paraplegia, MIM# 616281) PMID:27601654 PMID:25758935
- TUBB (tubulin beta class I): green, (monoallelic; Cortical dysplasia, complex, with other brain malformations 6, MIM# 615771) PMID:23246003 PMID:32085672
- NDUFA6 (NADH:ubiquinone oxidoreductase subunit A6): green, (biallelic; Mitochondrial complex I deficiency, nuclear type 33, MIM# 618253) PMID:30245030
- GABRA1: green, (monoallelic; Epileptic encephalopathy, early infantile, 19	615744; Rett syndrome) PMID:11992121 PMID:21714819
- DDRGK1: green, (biallelic; Spondyloepimetaphyseal dysplasia, Shohat type (MIM#602557)) PMID:28263186 PMID:35377455
- TRPM4: amber, (monoallelic; Progressive familial heart block, type IB, MIM# 604559; Erythrokeratodermia variabilis et progressiva 6, MIM# 618531) PMID:19726882 PMID:20562447
- GGN: green, (biallelic; Spermatogenic failure 69, MIM#	619826) PMID:31985809 PMID:33108537
- TPI1 (triosephosphate isomerase 1): green, (biallelic; Hemolytic anemia due to triosephosphate isomerase deficiency, MIM#	615512)
- STUB1: green, (both monoallelic and biallelic; Spinocerebellar ataxia, autosomal recessive 16, MIM# 615768; Spinocerebellar ataxia 48, MIM#618093) PMID:25258038 PMID:24742043
- ASB9: green, (x-linked; Infertility disorder, MONDO:0005047, ASB9-related) PMID:41730923
- DCPS: green, (biallelic; Al-Raqad syndrome, MIM#616459) PMID:25701870 PMID:30289615
- ANGPT1: amber, (monoallelic; Hereditary angioedema-5 (HAE5), MIM#619361) PMID:28601681 PMID:24852101
- PACSIN1: red, (monoallelic; Systemic lupus erythematosus, MONDO:0007915, PACSIN1-related) PMID:36622335
- TIMMDC1: green, (biallelic; Mitochondrial complex I deficiency, nuclear type 31 MIM#618251) PMID:28604674 PMID:30981218
- NFIA: green, (monoallelic; Brain malformations with or without urinary tract defects - MIM#613735) PMID:35018717 PMID:33973697
- CCDC34: green, (biallelic; Spermatogenic failure 76, MIM#	620084) PMID:34348960
- L2HGDH: green, (biallelic; L-2-hydroxyglutaric aciduria, MIM#236792) PMID:15385440 PMID:20052767
- MYO1F: red, (monoallelic; Nonsyndromic genetic hearing loss, MONDO:0019497)
- H3-3A: green, (monoallelic; Bryant-Li-Bhoj neurodevelopmental syndrome 1 MIM#619720) PMID:33057194 PMID:31942419
- KCNJ10: green, (both monoallelic and biallelic; SESAME syndrome, MIM# 612780; Paroxysmal dyskinesia, MONDO:0015427, KCNJ10-related) PMID:19289823 PMID:19420365
- EPG5: green, (biallelic; Vici syndrome, MIM# 242840; Neurodevelopmental disorder with parkinsonism or other movement abnormalities, MIM# 621506) PMID:23222957 PMID:26917586
- ZFTRAF1: green, (biallelic; Neurodevelopmental disorder, MONDO:0700092, ZTRAF1-related) PMID:38641995
- TNR: green, (biallelic; Neurodevelopmental disorder, nonprogressive, with spasticity and transient opisthotonus, MIM# 619653; Spastic para- or tetraparesis) PMID:32099069
- PTRH2: green, (biallelic; Infantile-onset multisystem neurologic, endocrine, and pancreatic disease, MIM# 616263) PMID:25558065 PMID:25574476
- ZNF41: red, (x-linked; non-syndromic X-linked intellectual disability MONDO:0019181) PMID:14628291 PMID:23871722
- IL17F: red, (monoallelic; Candidiasis, familial, 6, autosomal dominant, MIM# 613956) PMID:21350122
- APCDD1: green, (monoallelic; Hypotrichosis 1, MIM#605389) PMID:22512811
- TAF6: green, (biallelic; Alazami-Yuan syndrome, MIM# 617126) PMID:25558065 PMID:25574841
- BTBD7: red, (unknown)
- ACSL5 (acyl-CoA synthetase long chain family member 5): red, (biallelic; Diarrhoea 13, MIM# 	620357) PMID:33191500
- RAG1: green, (biallelic; Recombinase activating gene 1 deficiency MONDO:0000572) PMID:16276422 PMID:18463379
- TMIE (transmembrane inner ear): green, (biallelic; Deafness, autosomal recessive 6, MIM# 600971) PMID:12145746 PMID:19438934
- KIAA1217: amber, (monoallelic; Skeletal system disorder MONDO:0005172, KIAA1217-related) PMID:32369272
- CLCN2: green, (both monoallelic and biallelic; Leukoencephalopathy with ataxia, MIM# 615651; Hyperaldosteronism, familial, type II, MIM# 605635) PMID:29403011 PMID:29403012
- MYH1: red, (biallelic; rhabdomyolysis, MONDO:0005290) PMID:33755318
- GP1BB: green, (both monoallelic and biallelic; Bernard-Soulier syndrome, type B, MIM# 231200; Macrothrombocytopaenia) PMID:8703016 PMID:9116284
- BSG: red, (unknown; [Blood group, OK] MIM#111380)
- ELOVL4: green, (both monoallelic and biallelic; congenital ichthyosis-intellectual disability-spastic quadriplegia syndrome MONDO:0013760; spinocerebellar ataxia type 34 MONDO:0007574) PMID:11138005 PMID:15028284
- PIGW: green, (biallelic; Glycosylphosphatidylinositol biosynthesis defect 11, MIM# 616025) PMID:24367057 PMID:27626616
- AMPD3: red, (biallelic; [AMP deaminase deficiency, erythrocytic] MIM#612874) PMID:8004104 PMID:11139257
- GOT1 (glutamic-oxaloacetic transaminase 1): red, (unknown; Aspartate aminotransferase, serum level of, QTL1, MIM# 614419)
- ACOX2: green, (biallelic; Bile acid synthesis defect, congenital, 6, 617308) PMID:27647924 PMID:27884763
- CA5A: green, (biallelic; Hyperammonemia due to carbonic anhydrase VA deficiency, 615751) PMID:26913920 PMID:32381389
- FRMD4B: red, (biallelic; Duane retraction syndrome, MONDO:0007473, FRMD4B-related) PMID:40162949
- SLC12A3: green, (biallelic; Gitelman syndrome, MIM# 263800) PMID:8528245 PMID:11102542
- F8 (coagulation factor VIII): green, (x-linked; Haemophilia A, MIM# 306700; MONDO:0010602) PMID:2986011 PMID:3097553
- SLC39A7: green, (biallelic; Agammaglobulinaemia 9, autosomal recessive, MIM#	619693; Antibody deficiency) PMID:30718914
- SLC13A5: green, (biallelic; Developmental and epileptic encephalopathy 25, with amelogenesis imperfecta MIM#615905; MONDO:0014392) PMID:24995870 PMID:26384929
- WASHC4: green, (biallelic; Intellectual developmental disorder, autosomal recessive 43	MIM#615817) PMID:31953988 PMID:21498477
- L1CAM: green, (x-linked; Hydrocephalus due to aqueductal stenosis, MIM# 307000; MASA syndrome, MIM# 303350) PMID:11438988 PMID:7920660
- IQGAP3: red, (monoallelic; Hereditary peripheral neuropathy MONDO:0020127, IQGAP3-related)
- NR0B2: red, (monoallelic; Obesity, mild, early-onset, MIM#	601665)
- SP6: green, (monoallelic; Amelogenesis imperfecta, type IK, MIM# 620104) PMID:32167558 PMID:18156176
- FMO3: green, (biallelic; Trimethylaminuria, MIM#602079) PMID:28649550 PMID:31240165
- FGF17: green, (monoallelic; Hypogonadotropic hypogonadism 20 with or without anosmia MIM#615270) PMID:31200363 PMID:31748124
- TFRC: green, (biallelic; TFRC-related combined immunodeficiency MONDO:0014760; Immunodeficiency 46, MIM# 616740) PMID:26642240
- IFITM3 (interferon induced transmembrane protein 3): red, (unknown; {Influenza, severe, susceptibility to} 614680)
- GOLGA2: green, (biallelic; Developmental delay with hypotonia, myopathy, and brain abnormalities, MIM 620240) PMID:26742501
- TOPORS: green, (both monoallelic and biallelic; Retinitis pigmentosa 31 (MIM#609923); Ciliopathy, MONDO:0005308, TOPORS-associated, AR) PMID:21159800 PMID:17924349
- CLCNKA: amber, (other; Bartter syndrome, type 4b, digenic; OMIM #613090) PMID:18310267 PMID:29254190
- GJA4: green, (other; Cavernous hemangioma, MONDO:0003155, GJA4-related) PMID:33912852
- CXCR2: green, (biallelic; WHIM syndrome 2, 619407) PMID:24777453
- PIGK: green, (biallelic; Neurodevelopmental disorder with hypotonia and cerebellar atrophy, with or without seizures, MIM# 618879) PMID:32220290
- MAGT1: green, (x-linked; Congenital disorder of glycosylation, type Icc (MIM# 301031); Immunodeficiency, X-linked, with magnesium defect, Epstein-Barr virus infection and neoplasia (MIM) PMID:31036665 PMID:31714901
- CCT5: amber, (biallelic; Neuropathy, hereditary sensory, with spastic paraplegia MIM#256840) PMID:16399879 PMID:25124038
- DMGDH: red, (biallelic; Dimethylglycine dehydrogenase deficiency MIM#605850) PMID:11231903 PMID:18937046
- PDHA2: red, (biallelic; Spermatogenic failure-70, MIM#619828) PMID:29581481 PMID:35172124
- CERS3 (ceramide synthase 3): green, (biallelic; Ichthyosis, congenital, autosomal recessive 9, MIM# 615023) PMID:23754960 PMID:23549421
- CYP4V2 (cytochrome P450 family 4 subfamily V member 2): green, (biallelic; Bietti crystalline corneoretinal dystrophy, MIM# 210370) PMID:15042513 PMID:22497028
- SHOX2: red, (monoallelic; Sinus Node Dysfunction; Atrial Fibrillation) PMID:30443179
- RPL11: green, (monoallelic; Diamond-Blackfan anemia 7, MIM# 612562; MONDO:0012938) PMID:19061985
- SMARCC1: green, (monoallelic; Congenital hydrocephalus) PMID:33077954 PMID:24170322
- ZDHHC18: amber, (monoallelic; congenital heart disease MONDO:0005453) PMID:41022857
- TET3: green, (both monoallelic and biallelic; Beck-Fahrner syndrome MIM#618798) PMID:31928709
- HESX1: green, (both monoallelic and biallelic; Growth hormone deficiency with pituitary anomalies, MIM#182230; Pituitary hormone deficiency, combined, 5, MIM#182230)
- ERN1: red, (monoallelic; Immune Dysregulation, MONDO:0005046)
- DDIT3: red, (unknown)
- KCTD15: amber, (monoallelic; frontonasal dysplasia, MONDO:0016643) PMID:38296633
- PLEKHG5: green, (biallelic; hereditary peripheral neuropathy MONDO:0020127, PLEKHG5-related) PMID:17564964 PMID:23777631
- PTRHD1 (peptidyl-tRNA hydrolase domain containing 1): green, (biallelic; Neurodevelopmental disorder with early-onset parkinsonism and behavioral abnormalities, MIM# 620747) PMID:30398675 PMID:27134041
- SLC26A5: amber, (biallelic; Deafness, autosomal recessive 61, MIM# 613865) PMID:24164807 PMID:12239568
- NGF: green, (biallelic; Neuropathy, hereditary sensory and autonomic, type V, MIM# 608654; MONDO:0012092) PMID:14976160 PMID:20978020
- DNAJB4: green, (both monoallelic and biallelic; Congenital myopathy 21 with early respiratory failure, MIM# 620326; distal myopathy MONDO:0018949) PMID:36512060
- POMC: green, (biallelic; Obesity, adrenal insufficiency, and red hair due to POMC deficiency MIM#609734) PMID:33666293
- MSX1: green, (monoallelic; Witkop syndrome (Ectodermal Dysplasia) (MIM: 189500),Cleft Lip+/- Cleft Palate (Rofacial Cleft- MIM :608874), Oligodontia) PMID:33419968 PMID:33708320
- GPD1: green, (biallelic; Hypertriglyceridemia, transient infantile MIM#614480; glycerol-3-phosphate dehydrogenase deficiency) PMID:32591995 PMID:22226083
- GAS2: amber, (biallelic; Deafness, autosomal recessive 125, MIM#620877) PMID:33964205
- CEBPA: green, (monoallelic; Leukaemia, acute myeloid, MIM#601626) PMID:15575056 PMID:32430494
- GINS2 (GINS complex subunit 2): red, (biallelic; Meier-Gorlin syndrome with craniosynostosis MONDO:0016817) PMID:34353863
- POC1A: green, (biallelic; Short stature, onychodysplasia, facial dysmorphism, and hypotrichosis, MIM# 614813) PMID:22840364 PMID:22840363
- USH1G: green, (biallelic; Usher syndrome, type 1G, MIM# 606943) PMID:12588794 PMID:21044053
- PRCD: green, (biallelic; Retinitis pigmentosa 36, MIM# 610599) PMID:16938425 PMID:20507925
- GCSH: green, (biallelic; Multiple mitochondrial dysfunctions syndrome 7, MIM#	620423) PMID:1671321 PMID:27604308
- PCK1: green, (biallelic; Phosphoenolpyruvate carboxykinase deficiency, cytosolic MIM#261680; Disorders of gluconeogenesis) PMID:24863970 PMID:28216384
- BCAT2: green, (biallelic; Hypervalinemia or hyperleucine-isoleucinemia MIM#618850; disorder of branched-chain amino acid metabolism) PMID:14755340 PMID:25653144
